Organism: Caenorhabditis elegans
Source: WormEnrichr library PPI Hubs BioGRID 2018
Set type: interaction partners of the named gene

Genes (12):
arrd-24, arrd-8, ascc-1, rps-15, crim-1, hsp-90, abu-11, pqn-71, abu-14, abu-10, nhr-111, abu-1

Gene list: mig-6
